GOCC_APICAL_PLASMA_MEMBRANE
Mus musculus, MSigDB 2026.2.Mm, GO cellular component

apical plasma membrane

Exact source: GO:0016324

Members (518):
Slc5a6, Mlc1, Bltp1, Plpp1, Slc47a2, Patj, Slc22a19, Mal2, Rab27b, Abcb4, Cdhr5, P2ry1, Aqp1, Atp6v1b1, Duox1, Gna13, Eps15, Anpep, Oxtr, Myo1a, Pdia3, Muc13, Atp1b1, Slc7a9, Igfbp2,
Erbb2, Vcam1, Cyp4a31, Slc22a12, Slc31a1, Pde4d, Cybrd1, Myh9, Abcg5, Slc7a13, Tmem30a, Itpr3, Prom1, Cyp4f15, Slc2a7, Rdx, Slc2a13, Shroom4, Enpep, Slc15a2, Pdzk1, Plb1, Hax1, Gnat1, Rab27a,
S100g, Dram2, Slc38a1, Kcnma1, Pdpn, Adgrg2, Slc1a5, Kcnk1, Jag1, Birc5, Mip, Slc17a4, Pard3, Cripto, Ocln, Slc22a18, Atp8b1, Slc16a1, Abca7, Slc46a1, Slc7a11, Il6ra, Slc44a4, Plet1, Slc17a5,
Tjp3, Abcg2, Slc22a4, Mpdz, Slc26a7, Crb3, Car14, Mall, Gnas, Ahcyl1, Lzts1, Gja1, Trpa1, Slc12a3, Slc22a1, Gjb6, Clic5, Cldnd1, Cd9, Slc4a2, Ace, Adam17, Slc39a4, Cyp4a32, Slco1a5,
Scnn1a, Upk3a, Cldn4, Slc16a8, Egfr, Prkcb, Slc3a1, Ap2a1, Mpp3, Kcne2, F2rl2, Slc34a2, Slc5a7, P2ry6, Slc4a10, Pth1r, Kcne4, Dlg1, Abcc4, Atp6v0d1, Cfap126, Itpk1, Tcirg1, Nox4, Abcg8,
Slc10a2, Slc16a2, Abcc2, Pik3cb, Wdpcp, Cldn25, Ctnnb1, Slc13a2, Abcb1a, Mfrp, Cd81, Cyp4a10, Dab2, Cyp4a30b, Lrrc15, Slc26a6, Pfkm, Slc28a1, B4galt1, Iqgap1, Mgam, Ajap1, Amotl1, Vangl2, Stk26,
Pip, Tgfbr1, Myrip, Slc26a2, Myo7a, Sptbn2, Havcr1, Gabrp, Sapcd2, Slc11a2, Itgb3, Slc26a4, Slc5a12, Adrb2, Shroom2, Slc9a2, Dsg1b, Slc1a1, Pard3b, Ptprh, Atp2b1, Cnksr3, Thy1, Slc9b2, Abcc6,
Slc39a14, Nherf4, Erbb3, Cd36, Stx4a, Slc29a4, Ecrg4, Car12, Slc27a4, Slc17a1, Trf, Slc24a4, Cblif, Trpm6, Hsp90aa1, Atp6v0d2, Slc22a8, Cib1, Slc12a2, Dsg1c, Cmtm8, Pappa2, Slc47a1, Casr, Duoxa2,
Spef1, Marveld2, Slc17a3, Slc19a1, Drd5, Slc30a6, Prkcz, Abcg3, Rhcg, Dsg1a, Nod1, Notch1, Atp6v1b2, Prkaa2, Mttp, Slc9a4, Rapgef4, Prkg2, Dll1, Arhgef18, Slc2a2, Stx3, Slc9a3, Slc7a5, Slc7a1,
Slc39a8, Slc5a2, Tmem235, Trpv4, Slc12a6, Trpv5, Kcnj10, Slc30a5, Slc6a20b, Lmo7, Aqp7, Adcy10, Gnat3, Slc16a3, Cspg4, Stxbp3, P2rx2, Cyp4a29, Dcxr, Slc12a5, Igsf5, Cd55, Slc6a8, Car4, Pakap,
Sis, Zmynd10, Atp1b3, Slc4a7, Fzd6, Dstyk, Atp4b, Ptger3, Cyp4f14, Slc22a7, Prkab2, Ano1, Atp12a, Slc2a5, Slc12a7, Slc5a3, Slc15a1, Ddr2, Hspa1a, Slco3a1, Scnn1b, Tmem114, Cd300lg, Slc39a3, Rapgef3,
Dpp4, Pld1, Slc28a3, Clca4a, Slc22a5, Osmr, Pdgfrb, Ptpro, Slc28a2, Cntfr, Slc6a18, Hspa1b, Muc17, Slc5a11, Fat1, Pcmt1, Abcb5, Ptprq, Rrh, Muc1, Sytl4, Ceacam2, Tjp1, Slc26a3, Ceacam5,
Slc22a13, Cltrn, Hip1r, Atp6v1g1, Mfsd4b1, Slc5a8, Npc1l1, Mal, Gna12, Ezr, Sorbs2, Lrp2, Akap7, Crb1, Cdhr2, Amn, Slc6a9, Slc39a6, Asic5, Cacnb3, Pllp, Mfsd4b5, Shank2, Cldn24, Clcn3,
Gm28040, Slc22a21, Cyp4a12a, Aqp5, Abcb11, Kcna5, Pdzk1ip1, Gm2a, Nherf1, Adcy8, Kcnq1, Enpp3, Pard6a, Cav1, Fn1, Pex19, Cyp4a12b, Dsg2, Lhfpl5, Pard6b, Slc39a10, Atp6v1a, Kcnc2, Crb2, Hsp90ab1,
Nedd4l, Slc12a4, Naaladl1, Kcne1, Cdh2, Ctsb, Tek, Kcnn4, Atp6v1e1, Tlr9, Anxa4, Marveld1, Slc6a20a, Abcc5, Mfsd10, Ptk2, Kl, Abcc1, Prom2, Cd55b, Nrg1, Slc14a2, Itln1, Pkhd1, Cyp4f40,
Mreg, Septin7, Slc6a19, Slc7a8, Slc9a8, Clcnka, Hvcn1, Msn, Slc4a5, Gp2, Slc9a1, Cldn1, Anxa13, Slc2a9, Tmem174, Atp6ap2, Ajm1, Ripor2, Emp2, Cacna1d, Slc12a8, Atp2b2, Atp7a, Slc26a11, Slc17a2,
Fxyd1, Shroom3, Atp4a, Atp6v0a4, Prkci, Bst2, Aqp8, Scrib, Upk2, Duoxa1, Upk1a, Plec, C2cd2l, Kcnb1, BC034090, Mtcl1, Ocel1, Slc23a1, Cyp4a14, Lct, Sipa1l3, Muc4, Slc26a9, Hpn, Pld2,
Rab17, Rab18, Acy3, Rab14, Slc52a3, Pals1, Slc6a6, P2ry2, Fas, Slco2b1, Mtdh, Slc4a11, Slc38a3, Slc29a2, Ace2, Lima1, Ctsk, Kncn, Atp1b2, Aqp2, Ceacam20, Stxbp2, Slc20a2, Slc13a1, Ager,
Dpep1, Rapgef6, Slc4a8, Amotl2, Slc12a1, Stk39, Pten, Prkaa1, Slc3a2, Pard6g, Slc34a3, Bmpr2, Slc43a1, P2ry4, Otoa, Fzd3, Slc5a10, Ush2a, Slc2a1, Slc34a1, Il10ra, Gpihbp1, Pemt, Slc5a1, Nherf2,
Vamp3, Hyal2, Tnik, Ctsl, Duox2, Folr1, Gpr143, Abcb1b, Stc1, Akr1a1, Il18, Muc20, Grk2, Anxa6, Aspm, Kcna1, Slc22a3, Slc23a2, Cubn, Slc12a9, Slc29a1, Slc7a12, Anxa1, Cd34, Slc6a14,
Cd44, Ceacam1, Shroom1, Chrna7, Rapgef2, Otog, Slc22a2, Cftr, Podxl, Upk1b, C1qtnf5, Cyba, Atp1a1, Scnn1g, Umod, Epcam, Slc36a1, Kcnk2
